# regulation of attachment of mitotic spindle microtubules to kinetochore

Organism: Rattus norvegicus
Source: Gene Ontology annotations
Aspect: biological process
Evidence codes: IEA electronic annotation; ISO sequence orthology; ISS sequence or structural similarity

Any process that modulates the frequency, rate or extent of attachment of spindle microtubules to kinetochore involved in mitotic sister chromatid segregation.

Genes annotated directly (1):
- Cdk1 (cyclin-dependent kinase 1): involved in, ISS; IEA; ISO

Further genes annotated to more specific terms (6):
Becn1, Kat5, Kat2b, Aurkb, Sirt1, Hnrnpu

Identifier: GO:1902423
Synonyms: regulation of attachment of spindle microtubules to kinetochore involved in mitosis; regulation of attachment of spindle microtubules to kinetochore involved in mitotic sister chromatid segregation; regulation of attachment of spindle microtubules to mitotic chromosome; regulation of mitotic attachment of spindle microtubules to kinetochore
Parent terms: is a regulation of mitotic sister chromatid segregation; is a regulation of attachment of spindle microtubules to kinetochore; is a regulation of metaphase plate congression
Regulates: regulates attachment of mitotic spindle microtubules to kinetochore
Child terms with annotated genes: negative regulation of attachment of mitotic spindle microtubules to kinetochore (1); positive regulation of attachment of mitotic spindle microtubules to kinetochore (5); regulation of lateral attachment of mitotic spindle microtubules to kinetochore (1)
